Organism: Homo sapiens
Source: miEAA, GO Annotations indirect mature

microRNAs (1150):
hsa-let-7a-3p, hsa-let-7a-5p, hsa-let-7b-3p, hsa-let-7b-5p, hsa-let-7c-3p, hsa-let-7c-5p, hsa-let-7d-5p, hsa-let-7e-5p, hsa-let-7f-1-3p, hsa-let-7f-2-3p, hsa-let-7f-5p, hsa-let-7g-5p, hsa-let-7i-5p, hsa-miR-1-3p, hsa-miR-1-5p, hsa-miR-100-3p, hsa-miR-100-5p, hsa-miR-101-3p, hsa-miR-103a-2-5p, hsa-miR-103a-3p, hsa-miR-106a-3p, hsa-miR-106a-5p, hsa-miR-106b-3p, hsa-miR-106b-5p, hsa-miR-107,
hsa-miR-10a-3p, hsa-miR-10a-5p, hsa-miR-10b-3p, hsa-miR-10b-5p, hsa-miR-1179, hsa-miR-1182, hsa-miR-1185-1-3p, hsa-miR-1185-2-3p, hsa-miR-1185-5p, hsa-miR-1193, hsa-miR-1197, hsa-miR-1200, hsa-miR-1207-5p, hsa-miR-1208, hsa-miR-122-5p, hsa-miR-1224-3p, hsa-miR-1227-3p, hsa-miR-1228-3p, hsa-miR-1229-3p, hsa-miR-122b-3p, hsa-miR-122b-5p, hsa-miR-1236-3p, hsa-miR-1237-3p, hsa-miR-1238-3p, hsa-miR-1238-5p,
hsa-miR-124-3p, hsa-miR-1244, hsa-miR-1245a, hsa-miR-1245b-5p, hsa-miR-1246, hsa-miR-1247-5p, hsa-miR-1249-5p, hsa-miR-1250-3p, hsa-miR-1251-5p, hsa-miR-1253, hsa-miR-1255a, hsa-miR-1255b-5p, hsa-miR-1256, hsa-miR-125b-2-3p, hsa-miR-125b-5p, hsa-miR-126-3p, hsa-miR-126-5p, hsa-miR-1260a, hsa-miR-1260b, hsa-miR-1271-5p, hsa-miR-1275, hsa-miR-1276, hsa-miR-1277-5p, hsa-miR-1278, hsa-miR-1279,
hsa-miR-128-1-5p, hsa-miR-128-2-5p, hsa-miR-128-3p, hsa-miR-1283, hsa-miR-1285-3p, hsa-miR-1287-3p, hsa-miR-1287-5p, hsa-miR-129-1-3p, hsa-miR-129-5p, hsa-miR-1292-3p, hsa-miR-1294, hsa-miR-1295b-3p, hsa-miR-1296-3p, hsa-miR-1296-5p, hsa-miR-1297, hsa-miR-1298-5p, hsa-miR-1301-3p, hsa-miR-1303, hsa-miR-1305, hsa-miR-130a-3p, hsa-miR-130b-3p, hsa-miR-130b-5p, hsa-miR-132-3p, hsa-miR-132-5p, hsa-miR-1321,
hsa-miR-1323, hsa-miR-133a-3p, hsa-miR-133b, hsa-miR-134-5p, hsa-miR-1343-5p, hsa-miR-135a-5p, hsa-miR-135b-5p, hsa-miR-136-3p, hsa-miR-137-3p, hsa-miR-138-5p, hsa-miR-139-3p, hsa-miR-140-3p, hsa-miR-140-5p, hsa-miR-142-3p, hsa-miR-142-5p, hsa-miR-145-5p, hsa-miR-1468-3p, hsa-miR-146a-3p, hsa-miR-147a, hsa-miR-148a-3p, hsa-miR-148a-5p, hsa-miR-148b-3p, hsa-miR-148b-5p, hsa-miR-149-3p, hsa-miR-149-5p,
hsa-miR-150-5p, hsa-miR-151a-5p, hsa-miR-153-3p, hsa-miR-153-5p, hsa-miR-155-3p, hsa-miR-155-5p, hsa-miR-15a-3p, hsa-miR-15a-5p, hsa-miR-15b-5p, hsa-miR-16-2-3p, hsa-miR-16-5p, hsa-miR-17-3p, hsa-miR-17-5p, hsa-miR-181a-2-3p, hsa-miR-181a-5p, hsa-miR-181b-5p, hsa-miR-181c-3p, hsa-miR-181c-5p, hsa-miR-181d-5p, hsa-miR-182-5p, hsa-miR-1827, hsa-miR-183-5p, hsa-miR-184, hsa-miR-185-3p, hsa-miR-185-5p,
hsa-miR-186-3p, hsa-miR-186-5p, hsa-miR-188-3p, hsa-miR-18a-3p, hsa-miR-18a-5p, hsa-miR-18b-5p, hsa-miR-1909-3p, hsa-miR-190a-3p, hsa-miR-190a-5p, hsa-miR-190b-5p, hsa-miR-1910-3p, hsa-miR-1910-5p, hsa-miR-1911-3p, hsa-miR-1913, hsa-miR-1914-3p, hsa-miR-1915-3p, hsa-miR-1915-5p, hsa-miR-192-5p, hsa-miR-193a-3p, hsa-miR-193a-5p, hsa-miR-193b-3p, hsa-miR-193b-5p, hsa-miR-194-3p, hsa-miR-194-5p, hsa-miR-195-3p,
hsa-miR-195-5p, hsa-miR-196a-5p, hsa-miR-197-3p, hsa-miR-1972, hsa-miR-1976, hsa-miR-199a-5p, hsa-miR-199b-5p, hsa-miR-19a-3p, hsa-miR-19b-3p, hsa-miR-200a-3p, hsa-miR-200a-5p, hsa-miR-200b-3p, hsa-miR-200b-5p, hsa-miR-200c-3p, hsa-miR-200c-5p, hsa-miR-202-3p, hsa-miR-203a-3p, hsa-miR-204-3p, hsa-miR-204-5p, hsa-miR-205-3p, hsa-miR-205-5p, hsa-miR-206, hsa-miR-208a-3p, hsa-miR-208a-5p, hsa-miR-208b-3p,
hsa-miR-208b-5p, hsa-miR-20a-5p, hsa-miR-20b-5p, hsa-miR-21-3p, hsa-miR-21-5p, hsa-miR-210-3p, hsa-miR-211-5p, hsa-miR-2110, hsa-miR-2113, hsa-miR-2115-3p, hsa-miR-2115-5p, hsa-miR-2116-3p, hsa-miR-212-3p, hsa-miR-214-3p, hsa-miR-215-3p, hsa-miR-215-5p, hsa-miR-216a-5p, hsa-miR-216b-3p, hsa-miR-217-5p, hsa-miR-218-5p, hsa-miR-22-3p, hsa-miR-221-3p, hsa-miR-222-3p, hsa-miR-223-3p, hsa-miR-223-5p,
hsa-miR-224-5p, hsa-miR-2276-3p, hsa-miR-2276-5p, hsa-miR-2278, hsa-miR-2392, hsa-miR-23a-3p, hsa-miR-23a-5p, hsa-miR-23b-3p, hsa-miR-23b-5p, hsa-miR-24-3p, hsa-miR-2467-3p, hsa-miR-2467-5p, hsa-miR-25-3p, hsa-miR-2681-5p, hsa-miR-2682-3p, hsa-miR-2682-5p, hsa-miR-26a-1-3p, hsa-miR-26a-5p, hsa-miR-26b-3p, hsa-miR-26b-5p, hsa-miR-27a-3p, hsa-miR-27a-5p, hsa-miR-27b-3p, hsa-miR-27b-5p, hsa-miR-28-5p,
hsa-miR-296-3p, hsa-miR-296-5p, hsa-miR-297, hsa-miR-299-3p, hsa-miR-29a-3p, hsa-miR-29a-5p, hsa-miR-29b-3p, hsa-miR-29c-3p, hsa-miR-301a-3p, hsa-miR-301a-5p, hsa-miR-301b-3p, hsa-miR-301b-5p, hsa-miR-302a-3p, hsa-miR-302b-3p, hsa-miR-302b-5p, hsa-miR-302c-3p, hsa-miR-302c-5p, hsa-miR-302d-3p, hsa-miR-302d-5p, hsa-miR-302e, hsa-miR-3065-3p, hsa-miR-3065-5p, hsa-miR-30a-3p, hsa-miR-30a-5p, hsa-miR-30b-5p,
hsa-miR-30c-1-3p, hsa-miR-30c-2-3p, hsa-miR-30c-5p, hsa-miR-30d-5p, hsa-miR-30e-5p, hsa-miR-31-5p, hsa-miR-3115, hsa-miR-3117-3p, hsa-miR-3118, hsa-miR-3119, hsa-miR-3120-3p, hsa-miR-3120-5p, hsa-miR-3121-3p, hsa-miR-3121-5p, hsa-miR-3123, hsa-miR-3124-3p, hsa-miR-3125, hsa-miR-3127-3p, hsa-miR-3130-3p, hsa-miR-3131, hsa-miR-3135b, hsa-miR-3136-3p, hsa-miR-3139, hsa-miR-3142, hsa-miR-3143,
hsa-miR-3148, hsa-miR-3149, hsa-miR-3150b-3p, hsa-miR-3151-5p, hsa-miR-3152-5p, hsa-miR-3153, hsa-miR-3154, hsa-miR-3156-3p, hsa-miR-3157-3p, hsa-miR-3158-3p, hsa-miR-3160-5p, hsa-miR-3163, hsa-miR-3164, hsa-miR-3165, hsa-miR-3169, hsa-miR-3173-3p, hsa-miR-3175, hsa-miR-3177-3p, hsa-miR-3177-5p, hsa-miR-3179, hsa-miR-3180, hsa-miR-3180-3p, hsa-miR-3180-5p, hsa-miR-3183, hsa-miR-3184-5p,
hsa-miR-3187-3p, hsa-miR-3187-5p, hsa-miR-3188, hsa-miR-3189-5p, hsa-miR-3190-3p, hsa-miR-3190-5p, hsa-miR-3192-5p, hsa-miR-3194-3p, hsa-miR-3194-5p, hsa-miR-3196, hsa-miR-32-3p, hsa-miR-32-5p, hsa-miR-3202, hsa-miR-320a-3p, hsa-miR-320b, hsa-miR-320c, hsa-miR-323a-5p, hsa-miR-324-3p, hsa-miR-324-5p, hsa-miR-326, hsa-miR-328-3p, hsa-miR-328-5p, hsa-miR-329-3p, hsa-miR-330-5p, hsa-miR-331-3p,
hsa-miR-331-5p, hsa-miR-335-3p, hsa-miR-335-5p, hsa-miR-338-3p, hsa-miR-339-3p, hsa-miR-33a-3p, hsa-miR-33a-5p, hsa-miR-33b-5p, hsa-miR-340-5p, hsa-miR-342-3p, hsa-miR-345-5p, hsa-miR-346, hsa-miR-34a-3p, hsa-miR-34a-5p, hsa-miR-34b-3p, hsa-miR-34b-5p, hsa-miR-34c-3p, hsa-miR-34c-5p, hsa-miR-3605-5p, hsa-miR-3606-3p, hsa-miR-3609, hsa-miR-361-3p, hsa-miR-361-5p, hsa-miR-3611, hsa-miR-3612,
hsa-miR-3613-3p, hsa-miR-3616-5p, hsa-miR-3617-3p, hsa-miR-3617-5p, hsa-miR-3619-5p, hsa-miR-362-3p, hsa-miR-3621, hsa-miR-3622a-3p, hsa-miR-3622b-3p, hsa-miR-3622b-5p, hsa-miR-3648, hsa-miR-3658, hsa-miR-365a-3p, hsa-miR-365b-3p, hsa-miR-3664-3p, hsa-miR-3666, hsa-miR-3668, hsa-miR-3675-3p, hsa-miR-3677-5p, hsa-miR-3679-3p, hsa-miR-3679-5p, hsa-miR-3685, hsa-miR-3688-3p, hsa-miR-3688-5p, hsa-miR-369-3p,
hsa-miR-3691-5p, hsa-miR-370-3p, hsa-miR-3714, hsa-miR-371a-5p, hsa-miR-371b-5p, hsa-miR-372-3p, hsa-miR-372-5p, hsa-miR-373-3p, hsa-miR-373-5p, hsa-miR-374a-3p, hsa-miR-374a-5p, hsa-miR-374b-3p, hsa-miR-374b-5p, hsa-miR-374c-3p, hsa-miR-374c-5p, hsa-miR-375-3p, hsa-miR-376a-2-5p, hsa-miR-376a-3p, hsa-miR-376a-5p, hsa-miR-377-3p, hsa-miR-377-5p, hsa-miR-378a-3p, hsa-miR-379-3p, hsa-miR-380-5p, hsa-miR-381-3p,
hsa-miR-382-5p, hsa-miR-383-3p, hsa-miR-384, hsa-miR-3907, hsa-miR-3909, hsa-miR-3912-3p, hsa-miR-3913-3p, hsa-miR-3915, hsa-miR-3916, hsa-miR-3918, hsa-miR-3919, hsa-miR-3921, hsa-miR-3924, hsa-miR-3925-5p, hsa-miR-3926, hsa-miR-3927-5p, hsa-miR-3928-3p, hsa-miR-3929, hsa-miR-3938, hsa-miR-3941, hsa-miR-3943, hsa-miR-3944-5p, hsa-miR-3973, hsa-miR-3974, hsa-miR-3975,
hsa-miR-3976, hsa-miR-409-3p, hsa-miR-409-5p, hsa-miR-410-3p, hsa-miR-411-5p, hsa-miR-412-3p, hsa-miR-421, hsa-miR-423-3p, hsa-miR-423-5p, hsa-miR-424-5p, hsa-miR-425-5p, hsa-miR-4252, hsa-miR-4255, hsa-miR-4264, hsa-miR-4265, hsa-miR-4266, hsa-miR-4270, hsa-miR-4271, hsa-miR-4273, hsa-miR-4275, hsa-miR-4276, hsa-miR-4279, hsa-miR-4280, hsa-miR-4282, hsa-miR-4283,
hsa-miR-4289, hsa-miR-429, hsa-miR-4290, hsa-miR-4295, hsa-miR-4296, hsa-miR-4297, hsa-miR-4300, hsa-miR-4302, hsa-miR-4306, hsa-miR-4307, hsa-miR-4310, hsa-miR-4311, hsa-miR-4313, hsa-miR-4314, hsa-miR-4316, hsa-miR-4317, hsa-miR-432-3p, hsa-miR-432-5p, hsa-miR-4320, hsa-miR-4322, hsa-miR-4324, hsa-miR-4327, hsa-miR-4328, hsa-miR-4418, hsa-miR-4422,
hsa-miR-4427, hsa-miR-4428, hsa-miR-4433a-3p, hsa-miR-4433a-5p, hsa-miR-4433b-3p, hsa-miR-4433b-5p, hsa-miR-4434, hsa-miR-4435, hsa-miR-4436a, hsa-miR-4436b-3p, hsa-miR-4441, hsa-miR-4443, hsa-miR-4446-5p, hsa-miR-4447, hsa-miR-4448, hsa-miR-4453, hsa-miR-4456, hsa-miR-4458, hsa-miR-4465, hsa-miR-4470, hsa-miR-4471, hsa-miR-4472, hsa-miR-4477a, hsa-miR-4478, hsa-miR-4480,
hsa-miR-4481, hsa-miR-4482-3p, hsa-miR-4492, hsa-miR-4494, hsa-miR-4496, hsa-miR-4498, hsa-miR-449a, hsa-miR-449b-3p, hsa-miR-449b-5p, hsa-miR-449c-5p, hsa-miR-4500, hsa-miR-4505, hsa-miR-4509, hsa-miR-4510, hsa-miR-4512, hsa-miR-4514, hsa-miR-4516, hsa-miR-451b, hsa-miR-452-5p, hsa-miR-4522, hsa-miR-4524a-3p, hsa-miR-4524a-5p, hsa-miR-4524b-3p, hsa-miR-4524b-5p, hsa-miR-4525,
hsa-miR-4529-5p, hsa-miR-4530, hsa-miR-4533, hsa-miR-4534, hsa-miR-4536-5p, hsa-miR-4538, hsa-miR-454-3p, hsa-miR-4632-3p, hsa-miR-4632-5p, hsa-miR-4633-3p, hsa-miR-4635, hsa-miR-4637, hsa-miR-4641, hsa-miR-4643, hsa-miR-4644, hsa-miR-4646-5p, hsa-miR-4649-3p, hsa-miR-4649-5p, hsa-miR-4653-5p, hsa-miR-4659a-5p, hsa-miR-4659b-5p, hsa-miR-4660, hsa-miR-4661-5p, hsa-miR-4665-5p, hsa-miR-4667-5p,
hsa-miR-4668-3p, hsa-miR-4668-5p, hsa-miR-4671-3p, hsa-miR-4672, hsa-miR-4677-3p, hsa-miR-4677-5p, hsa-miR-4678, hsa-miR-4679, hsa-miR-4684-5p, hsa-miR-4685-5p, hsa-miR-4687-5p, hsa-miR-4689, hsa-miR-4691-3p, hsa-miR-4691-5p, hsa-miR-4692, hsa-miR-4693-3p, hsa-miR-4694-3p, hsa-miR-4695-5p, hsa-miR-4696, hsa-miR-4698, hsa-miR-4700-3p, hsa-miR-4700-5p, hsa-miR-4701-5p, hsa-miR-4707-5p, hsa-miR-4708-3p,
hsa-miR-4709-3p, hsa-miR-4709-5p, hsa-miR-4710, hsa-miR-4711-3p, hsa-miR-4711-5p, hsa-miR-4714-3p, hsa-miR-4716-3p, hsa-miR-4717-5p, hsa-miR-4722-3p, hsa-miR-4722-5p, hsa-miR-4723-3p, hsa-miR-4723-5p, hsa-miR-4725-3p, hsa-miR-4728-5p, hsa-miR-4731-3p, hsa-miR-4731-5p, hsa-miR-4733-5p, hsa-miR-4734, hsa-miR-4735-5p, hsa-miR-4736, hsa-miR-4738-3p, hsa-miR-4739, hsa-miR-4742-3p, hsa-miR-4744, hsa-miR-4745-5p,
hsa-miR-4752, hsa-miR-4753-3p, hsa-miR-4753-5p, hsa-miR-4755-3p, hsa-miR-4755-5p, hsa-miR-4756-3p, hsa-miR-4756-5p, hsa-miR-4758-3p, hsa-miR-4758-5p, hsa-miR-4759, hsa-miR-4761-5p, hsa-miR-4762-5p, hsa-miR-4763-3p, hsa-miR-4766-3p, hsa-miR-4768-3p, hsa-miR-4772-3p, hsa-miR-4773, hsa-miR-4775, hsa-miR-4776-3p, hsa-miR-4778-3p, hsa-miR-4779, hsa-miR-4781-5p, hsa-miR-4784, hsa-miR-4786-3p, hsa-miR-4789-3p,
hsa-miR-4789-5p, hsa-miR-4790-3p, hsa-miR-4793-3p, hsa-miR-4795-3p, hsa-miR-4795-5p, hsa-miR-4796-3p, hsa-miR-4797-3p, hsa-miR-4801, hsa-miR-4802-5p, hsa-miR-483-5p, hsa-miR-484, hsa-miR-485-3p, hsa-miR-485-5p, hsa-miR-486-3p, hsa-miR-486-5p, hsa-miR-488-5p, hsa-miR-490-5p, hsa-miR-491-5p, hsa-miR-493-3p, hsa-miR-494-3p, hsa-miR-495-5p, hsa-miR-496, hsa-miR-497-5p, hsa-miR-498-5p, hsa-miR-499a-3p,
hsa-miR-499a-5p, hsa-miR-499b-3p, hsa-miR-499b-5p, hsa-miR-5000-3p, hsa-miR-5000-5p, hsa-miR-5001-5p, hsa-miR-5003-3p, hsa-miR-5003-5p, hsa-miR-5004-5p, hsa-miR-5006-3p, hsa-miR-5007-3p, hsa-miR-5007-5p, hsa-miR-5008-5p, hsa-miR-501-3p, hsa-miR-501-5p, hsa-miR-5010-3p, hsa-miR-5010-5p, hsa-miR-5011-5p, hsa-miR-502-3p, hsa-miR-503-5p, hsa-miR-5047, hsa-miR-505-3p, hsa-miR-505-5p, hsa-miR-506-3p, hsa-miR-506-5p,
hsa-miR-5088-3p, hsa-miR-5089-5p, hsa-miR-509-3-5p, hsa-miR-509-5p, hsa-miR-5090, hsa-miR-5091, hsa-miR-5093, hsa-miR-510-3p, hsa-miR-510-5p, hsa-miR-511-3p, hsa-miR-511-5p, hsa-miR-513a-3p, hsa-miR-513c-3p, hsa-miR-515-3p, hsa-miR-517-5p, hsa-miR-5187-5p, hsa-miR-5189-5p, hsa-miR-518d-5p, hsa-miR-518e-5p, hsa-miR-518f-5p, hsa-miR-5190, hsa-miR-5193, hsa-miR-5194, hsa-miR-5195-3p, hsa-miR-5195-5p,
hsa-miR-5197-5p, hsa-miR-519a-3p, hsa-miR-519a-5p, hsa-miR-519b-3p, hsa-miR-519b-5p, hsa-miR-519c-3p, hsa-miR-519c-5p, hsa-miR-519d-3p, hsa-miR-520a-3p, hsa-miR-520a-5p, hsa-miR-520b-3p, hsa-miR-520c-3p, hsa-miR-520c-5p, hsa-miR-520d-3p, hsa-miR-520e-3p, hsa-miR-520f-5p, hsa-miR-520g-3p, hsa-miR-520g-5p, hsa-miR-520h, hsa-miR-522-5p, hsa-miR-523-5p, hsa-miR-525-5p, hsa-miR-526a-5p, hsa-miR-526b-3p, hsa-miR-526b-5p,
hsa-miR-539-3p, hsa-miR-539-5p, hsa-miR-542-5p, hsa-miR-544a, hsa-miR-544b, hsa-miR-545-3p, hsa-miR-548a-3p, hsa-miR-548aa, hsa-miR-548ac, hsa-miR-548ae-3p, hsa-miR-548ah-3p, hsa-miR-548ah-5p, hsa-miR-548aj-3p, hsa-miR-548aj-5p, hsa-miR-548am-3p, hsa-miR-548an, hsa-miR-548ap-3p, hsa-miR-548aq-3p, hsa-miR-548ar-3p, hsa-miR-548as-3p, hsa-miR-548at-3p, hsa-miR-548au-3p, hsa-miR-548av-3p, hsa-miR-548aw, hsa-miR-548ay-3p,
hsa-miR-548az-3p, hsa-miR-548b-3p, hsa-miR-548bb-3p, hsa-miR-548c-3p, hsa-miR-548d-3p, hsa-miR-548e-3p, hsa-miR-548e-5p, hsa-miR-548f-3p, hsa-miR-548f-5p, hsa-miR-548g-3p, hsa-miR-548g-5p, hsa-miR-548h-3p, hsa-miR-548j-3p, hsa-miR-548m, hsa-miR-548n, hsa-miR-548q, hsa-miR-548s, hsa-miR-548t-3p, hsa-miR-548x-3p, hsa-miR-548x-5p, hsa-miR-548z, hsa-miR-550b-2-5p, hsa-miR-551b-5p, hsa-miR-552-3p, hsa-miR-554,
hsa-miR-555, hsa-miR-5579-5p, hsa-miR-5581-5p, hsa-miR-5582-3p, hsa-miR-5586-3p, hsa-miR-5589-3p, hsa-miR-5589-5p, hsa-miR-559, hsa-miR-5590-3p, hsa-miR-5590-5p, hsa-miR-5591-5p, hsa-miR-562, hsa-miR-563, hsa-miR-567, hsa-miR-5683, hsa-miR-5691, hsa-miR-5692a, hsa-miR-5692b, hsa-miR-5692c, hsa-miR-5693, hsa-miR-5695, hsa-miR-5696, hsa-miR-5697, hsa-miR-5698, hsa-miR-5699-5p,
hsa-miR-5703, hsa-miR-5704, hsa-miR-573, hsa-miR-5739, hsa-miR-574-3p, hsa-miR-574-5p, hsa-miR-5787, hsa-miR-579-3p, hsa-miR-580-3p, hsa-miR-582-3p, hsa-miR-583, hsa-miR-587, hsa-miR-588, hsa-miR-589-3p, hsa-miR-590-3p, hsa-miR-590-5p, hsa-miR-592, hsa-miR-593-3p, hsa-miR-593-5p, hsa-miR-595, hsa-miR-597-5p, hsa-miR-599, hsa-miR-603, hsa-miR-605-3p, hsa-miR-605-5p,
hsa-miR-6069, hsa-miR-607, hsa-miR-6072, hsa-miR-6073, hsa-miR-6077, hsa-miR-6079, hsa-miR-6081, hsa-miR-6083, hsa-miR-6085, hsa-miR-6086, hsa-miR-6090, hsa-miR-611, hsa-miR-612, hsa-miR-6127, hsa-miR-6129, hsa-miR-6130, hsa-miR-6132, hsa-miR-6133, hsa-miR-615-3p, hsa-miR-616-5p, hsa-miR-6165, hsa-miR-618, hsa-miR-619-5p, hsa-miR-621, hsa-miR-622,
hsa-miR-623, hsa-miR-624-5p, hsa-miR-625-5p, hsa-miR-627-3p, hsa-miR-630, hsa-miR-633, hsa-miR-636, hsa-miR-637, hsa-miR-641, hsa-miR-642a-5p, hsa-miR-642b-5p, hsa-miR-644a, hsa-miR-645, hsa-miR-646, hsa-miR-648, hsa-miR-6499-3p, hsa-miR-650, hsa-miR-6500-5p, hsa-miR-6501-3p, hsa-miR-6504-3p, hsa-miR-6506-5p, hsa-miR-6509-3p, hsa-miR-651-3p, hsa-miR-651-5p, hsa-miR-6510-5p,
hsa-miR-6511a-3p, hsa-miR-6511a-5p, hsa-miR-6511b-3p, hsa-miR-6511b-5p, hsa-miR-6512-3p, hsa-miR-6513-3p, hsa-miR-6515-3p, hsa-miR-6515-5p, hsa-miR-6516-3p, hsa-miR-655-3p, hsa-miR-655-5p, hsa-miR-656-3p, hsa-miR-656-5p, hsa-miR-660-3p, hsa-miR-661, hsa-miR-663a, hsa-miR-663b, hsa-miR-664a-3p, hsa-miR-664b-3p, hsa-miR-665, hsa-miR-670-3p, hsa-miR-671-5p, hsa-miR-6715a-3p, hsa-miR-6716-5p, hsa-miR-6720-5p,
hsa-miR-6721-5p, hsa-miR-6722-3p, hsa-miR-6726-5p, hsa-miR-6727-3p, hsa-miR-6729-3p, hsa-miR-6729-5p, hsa-miR-6731-5p, hsa-miR-6732-3p, hsa-miR-6732-5p, hsa-miR-6733-5p, hsa-miR-6734-3p, hsa-miR-6734-5p, hsa-miR-6735-3p, hsa-miR-6735-5p, hsa-miR-6736-3p, hsa-miR-6738-3p, hsa-miR-6738-5p, hsa-miR-6739-3p, hsa-miR-6739-5p, hsa-miR-6742-5p, hsa-miR-6743-3p, hsa-miR-6744-5p, hsa-miR-6747-3p, hsa-miR-6749-3p, hsa-miR-675-3p,
hsa-miR-675-5p, hsa-miR-6750-5p, hsa-miR-6754-5p, hsa-miR-6755-5p, hsa-miR-6756-3p, hsa-miR-6757-3p, hsa-miR-6757-5p, hsa-miR-6758-3p, hsa-miR-6758-5p, hsa-miR-6759-3p, hsa-miR-676-5p, hsa-miR-6761-5p, hsa-miR-6762-5p, hsa-miR-6764-5p, hsa-miR-6768-3p, hsa-miR-6768-5p, hsa-miR-6769b-3p, hsa-miR-6770-5p, hsa-miR-6775-5p, hsa-miR-6777-5p, hsa-miR-6778-3p, hsa-miR-6780b-5p, hsa-miR-6781-3p, hsa-miR-6782-3p, hsa-miR-6783-5p,
hsa-miR-6785-3p, hsa-miR-6785-5p, hsa-miR-6786-3p, hsa-miR-6787-3p, hsa-miR-6788-5p, hsa-miR-6791-3p, hsa-miR-6792-3p, hsa-miR-6794-5p, hsa-miR-6795-3p, hsa-miR-6795-5p, hsa-miR-6796-5p, hsa-miR-6797-5p, hsa-miR-6798-5p, hsa-miR-6799-5p, hsa-miR-6805-3p, hsa-miR-6807-3p, hsa-miR-6807-5p, hsa-miR-6808-3p, hsa-miR-6808-5p, hsa-miR-6809-3p, hsa-miR-6811-5p, hsa-miR-6812-3p, hsa-miR-6813-3p, hsa-miR-6813-5p, hsa-miR-6816-5p,
hsa-miR-6817-3p, hsa-miR-6818-3p, hsa-miR-6818-5p, hsa-miR-6819-3p, hsa-miR-6820-3p, hsa-miR-6822-5p, hsa-miR-6824-5p, hsa-miR-6825-5p, hsa-miR-6826-3p, hsa-miR-6827-5p, hsa-miR-6828-5p, hsa-miR-6829-3p, hsa-miR-6829-5p, hsa-miR-6830-3p, hsa-miR-6830-5p, hsa-miR-6832-3p, hsa-miR-6832-5p, hsa-miR-6833-5p, hsa-miR-6834-3p, hsa-miR-6835-3p, hsa-miR-6835-5p, hsa-miR-6836-3p, hsa-miR-6836-5p, hsa-miR-6837-5p, hsa-miR-6838-3p,
hsa-miR-6838-5p, hsa-miR-6841-5p, hsa-miR-6843-3p, hsa-miR-6845-5p, hsa-miR-6846-3p, hsa-miR-6848-3p, hsa-miR-6849-3p, hsa-miR-6852-3p, hsa-miR-6856-5p, hsa-miR-6858-3p, hsa-miR-6858-5p, hsa-miR-6859-5p, hsa-miR-6860, hsa-miR-6867-5p, hsa-miR-6868-3p, hsa-miR-6870-3p, hsa-miR-6870-5p, hsa-miR-6871-5p, hsa-miR-6873-3p, hsa-miR-6874-3p, hsa-miR-6874-5p, hsa-miR-6877-3p, hsa-miR-6877-5p, hsa-miR-6878-5p, hsa-miR-6879-5p,
hsa-miR-6882-5p, hsa-miR-6883-5p, hsa-miR-6884-5p, hsa-miR-6885-3p, hsa-miR-6885-5p, hsa-miR-6886-3p, hsa-miR-6887-3p, hsa-miR-6887-5p, hsa-miR-6888-3p, hsa-miR-6888-5p, hsa-miR-6889-3p, hsa-miR-6889-5p, hsa-miR-6890-3p, hsa-miR-6891-3p, hsa-miR-6891-5p, hsa-miR-6892-3p, hsa-miR-6893-5p, hsa-miR-6895-3p, hsa-miR-7-5p, hsa-miR-708-5p, hsa-miR-7106-3p, hsa-miR-7106-5p, hsa-miR-7108-3p, hsa-miR-7108-5p, hsa-miR-7109-5p,
hsa-miR-7110-3p, hsa-miR-7111-5p, hsa-miR-7112-3p, hsa-miR-7112-5p, hsa-miR-7113-5p, hsa-miR-7114-5p, hsa-miR-7150, hsa-miR-7151-3p, hsa-miR-7155-3p, hsa-miR-7155-5p, hsa-miR-7156-5p, hsa-miR-7157-5p, hsa-miR-7159-3p, hsa-miR-7159-5p, hsa-miR-744-5p, hsa-miR-758-3p, hsa-miR-760, hsa-miR-761, hsa-miR-762, hsa-miR-765, hsa-miR-766-3p, hsa-miR-766-5p, hsa-miR-767-5p, hsa-miR-769-3p, hsa-miR-769-5p,
hsa-miR-7702, hsa-miR-7703, hsa-miR-7705, hsa-miR-7843-5p, hsa-miR-7849-3p, hsa-miR-7852-3p, hsa-miR-7855-5p, hsa-miR-7856-5p, hsa-miR-7974, hsa-miR-8059, hsa-miR-8063, hsa-miR-8064, hsa-miR-8065, hsa-miR-8068, hsa-miR-8079, hsa-miR-8082, hsa-miR-8083, hsa-miR-8085, hsa-miR-8087, hsa-miR-8089, hsa-miR-8485, hsa-miR-873-5p, hsa-miR-874-3p, hsa-miR-876-3p, hsa-miR-877-3p,
hsa-miR-877-5p, hsa-miR-888-5p, hsa-miR-891a-3p, hsa-miR-891b, hsa-miR-892b, hsa-miR-9-3p, hsa-miR-9-5p, hsa-miR-920, hsa-miR-92a-2-5p, hsa-miR-92a-3p, hsa-miR-92b-3p, hsa-miR-93-5p, hsa-miR-935, hsa-miR-936, hsa-miR-938, hsa-miR-939-5p, hsa-miR-940, hsa-miR-941, hsa-miR-942-3p, hsa-miR-942-5p, hsa-miR-9500, hsa-miR-96-5p, hsa-miR-98-3p, hsa-miR-98-5p, hsa-miR-99b-3p

microRNA set: beta-catenin binding (GO:0008013)
